GO term: spermidine synthase activity
Species: Dictyostelium discoideum
Database: Gene Ontology annotations
Description: Catalysis of the reaction: S-adenosylmethioninamine + putrescine = 5'-methylthioadenosine + spermidine.
Identifier: GO:0004766
Parent terms: is a transferase activity, transferring alkyl or aryl (other than methyl) groups
Aspect: molecular function
Evidence codes: IBA biological aspect of ancestor; IEA electronic annotation

Genes annotated directly (1):
- spsA (hypothetical protein): enables, IEA; IBA
